increased optic chiasm size
Mus musculus, Mouse Genome Informatics, Mammalian Phenotype annotations of single-gene genotypes

increased size of the optic chiasm

Identifier: MP:0020549
Synonyms: enlarged optic chiasm; enlarged optic chiasma; enlarged optic decussation; increased optic chiasma size; increased optic decussation size
Parent terms: is a abnormal optic chiasm size

Genes whose perturbation gives this phenotype (2):
- Mapk8ip3 (mitogen-activated protein kinase 8 interacting protein 3): Mapk8ip3<tm1Plhn>/Mapk8ip3<tm1Plhn> PMID:15572149
- Gap43 (growth associated protein 43): Gap43<tm1Mcf>/Gap43<tm1Mcf> PMID:7859286
